Gene set: BL2789 (PTEN)
Species: Homo sapiens
Database: Harmonizome dataset NURSA Protein Complexes
Set type: protein complex
Association: protein-protein complex associations by identification of protein in complex recovered using IP-MS
Measurement: protein complex by immuno-precipitation followed by mass spectrometry

Genes (33):
- ACTB (actin beta)
- ACTC1 (actin alpha cardiac muscle 1)
- CCT2 (chaperonin containing TCP1 subunit 2)
- CRBN (cereblon)
- DCD (dermcidin)
- DDB1 (damage specific DNA binding protein 1)
- EEF1A2 (eukaryotic translation elongation factor 1 alpha 2)
- EIF3L (eukaryotic translation initiation factor 3 subunit L)
- GAPDH (glyceraldehyde-3-phosphate dehydrogenase)
- HRNR (hornerin)
- HSP90AA1 (heat shock protein 90 alpha family class A member 1)
- HSP90AB1 (heat shock protein 90 alpha family class B member 1)
- HSP90B1 (heat shock protein 90 beta family member 1)
- HSPA1B (heat shock protein family A (Hsp70) member 1B)
- HSPA1L (heat shock protein family A (Hsp70) member 1 like)
- HSPA5 (heat shock protein family A (Hsp70) member 5)
- HSPA6 (heat shock protein family A (Hsp70) member 6)
- HSPA8 (heat shock protein family A (Hsp70) member 8)
- IGFBP3 (insulin like growth factor binding protein 3)
- LYZ (lysozyme)
- MVP (major vault protein)
- NSUN5P1 (NSUN5 pseudogene 1)
- PSMD2 (proteasome 26S subunit ubiquitin receptor, non-ATPase 2)
- RBP7 (retinol binding protein 7)
- RELCH (RAB11 binding and LisH domain, coiled-coil and HEAT repeat containing)
- RPL3 (ribosomal protein L3)
- RPS27A (ribosomal protein S27a)
- RUVBL1 (RuvB like AAA ATPase 1)
- TRIM28 (tripartite motif containing 28)
- TUBA1B (tubulin alpha 1b)
- TUBA4A (tubulin alpha 4a)
- TUBB (tubulin beta class I)
- TUBB4B (tubulin beta 4B class IVb)
